Organism: Xenopus tropicalis
Source: Alliance of Genome Resources disease annotations
Evidence codes: IEA electronic annotation

Associated genes (39):
- mmp9.2 (matrix metallopeptidase 9 gene 2): marker via orthology, IEA based on MMP9 (Hsa)
- ghrl (ghrelin): implicated via orthology, IEA based on GHRL (Hsa)
- ptger3 (prostaglandin E receptor 3): marker via orthology, IEA based on Ptger3 (Rno)
- LOC100491547 (matrix metalloproteinase-18): implicated via orthology, IEA based on MMP12 (Hsa)
- emx2 (empty spiracles homeobox 2): marker via orthology, IEA based on EMX2 (Hsa)
- foxa1 (forkhead box A1): marker via orthology, IEA based on FOXA1 (Hsa)
- foxp1 (forkhead box P1): implicated via orthology, IEA based on FOXP1 (Hsa)
- gpx3 (glutathione peroxidase 3): implicated via orthology, IEA based on GPX3 (Hsa)
- becn1 (beclin 1, autophagy related): marker via orthology, IEA based on BECN1 (Hsa), Becn1 (Rno)
- LOC100489735 (matrix metalloproteinase-18): implicated via orthology, IEA based on MMP3 (Hsa)
- sod2 (superoxide dismutase 2): implicated via orthology, IEA based on Sod2 (Rno)
- abl1 (ABL proto-oncogene 1, non-receptor tyrosine kinase): implicated via orthology, IEA based on ABL1 (Hsa)
- ptger2 (prostaglandin E receptor 2): marker via orthology, IEA based on Ptger2 (Rno)
- cyp24a1 (cytochrome P450 family 24 subfamily A member 1): marker via orthology, IEA based on CYP24A1 (Hsa)
- ptges (prostaglandin E synthase): marker via orthology, IEA based on Ptges (Rno)
- mmp14 (matrix metallopeptidase 14): implicated via orthology, IEA based on MMP14 (Hsa)
- ptger4 (prostaglandin E receptor 4): marker via orthology, IEA based on Ptger4 (Rno)
- kdr (kinase insert domain receptor): implicated via orthology, IEA based on KDR (Hsa)
- grb7 (growth factor receptor bound protein 7): implicated via orthology, IEA based on GRB7 (Hsa)
- mmp1 (matrix metallopeptidase 1): implicated via orthology, IEA based on MMP1 (Hsa)
- bcl2 (B-cell CLL/lymphoma 2): implicated via orthology, IEA based on BCL2 (Hsa)
- cdc5l (cell division cycle 5 like): marker via orthology, IEA based on CDC5L (Hsa)
- smo (smoothened, frizzled class receptor): implicated via orthology, IEA based on Smo (Rno)
- fas (Fas cell surface death receptor): marker via orthology, IEA based on FAS (Hsa)
- ctsb (cathepsin B): marker via orthology, IEA based on CTSB (Hsa)
- ptgs2 (prostaglandin-endoperoxide synthase 2): marker via orthology, IEA based on Ptgs2 (Rno); IEA based on PTGS2 (Hsa)
- gstm1 (glutathione S-transferase mu 1): implicated via orthology, IEA based on GSTM1 (Hsa)
- nos3 (nitric oxide synthase 3): implicated via orthology, IEA based on NOS3 (Hsa)
- cyp19a1 (cytochrome P450 family 19 subfamily A member 1): implicated via orthology, IEA based on CYP19A1 (Hsa)
- LOC100491214 (matrix metalloproteinase-18): implicated via orthology, IEA based on MMP12 (Hsa), MMP3 (Hsa)
- ercc1 (excision repair cross-complementation group 1): implicated via orthology, IEA based on ERCC1 (Hsa)
- slc67a1 (solute carrier family 67 member 1): implicated via orthology, IEA based on SLC67A1 (Hsa)
- tnfrsf10b (tumor necrosis factor receptor superfamily member 10b): implicated via orthology, IEA based on TNFRSF10A (Hsa)
- ptgs1 (prostaglandin-endoperoxide synthase 1): marker via orthology, IEA based on Ptgs1 (Rno)
- casp8 (caspase 8): implicated via orthology, IEA based on CASP8 (Hsa)
- birc2 (baculoviral IAP repeat containing 2): implicated via orthology, IEA based on BIRC3 (Hsa)
- gstt1 (glutathione S-transferase theta 1): implicated via orthology, IEA based on GSTT1 (Hsa)
- arid1a (AT-rich interaction domain 1A): marker via orthology, IEA based on ARID1A (Hsa)
- vdr (vitamin D receptor): implicated via orthology, IEA based on VDR (Hsa)

Further genes annotated to more specific terms (2):
- cyp26a1 (cytochrome P450 family 26 subfamily A member 1)
- gpx7 (glutathione peroxidase 7)

Disease: esophagus adenocarcinoma
An esophageal carcinoma that derives from epithelial cells of glandular origin.
Identifier: DOID:4914
Synonyms: adenocarcinoma of esophagus; esophageal adenocarcinoma; oesophageal adenocarcinoma
Parent terms: is a esophageal carcinoma; is a adenocarcinoma; is a Esophageal Neoplasms
Child terms with annotated genes: Barrett's adenocarcinoma (3)
